Organism: Mus musculus
Source: miEAA, GO Annotations indirect mature

microRNAs (38):
mmu-miR-1187, mmu-miR-1193-5p, mmu-miR-122-5p, mmu-miR-124-3p, mmu-miR-132-3p, mmu-miR-15a-5p, mmu-miR-17-5p, mmu-miR-1839-5p, mmu-miR-1967, mmu-miR-212-3p, mmu-miR-298-5p, mmu-miR-301b-3p, mmu-miR-30e-5p, mmu-miR-329-3p, mmu-miR-362-3p, mmu-miR-379-5p, mmu-miR-466a-5p, mmu-miR-466d-5p, mmu-miR-466e-5p, mmu-miR-466f-3p, mmu-miR-466i-3p, mmu-miR-466i-5p, mmu-miR-466k, mmu-miR-466l-5p, mmu-miR-466m-3p,
mmu-miR-466n-3p, mmu-miR-466o-3p, mmu-miR-466p-5p, mmu-miR-466q, mmu-miR-467f, mmu-miR-500-3p, mmu-miR-501-3p, mmu-miR-509-5p, mmu-miR-582-5p, mmu-miR-669f-3p, mmu-miR-709, mmu-miR-7b-5p, mmu-miR-804

microRNA set: iron ion transmembrane transport (GO:0034755)
